multiple epiphyseal dysplasia with myopia and deafness
Danio rerio, Alliance of Genome Resources disease annotations

A syndrome characterized by typically mild epiphyseal dysplasia, progessive myopia, retinal thinning, crenated cataracts, conductive deafness and brachydactyly that has material basis in heterozygous mutation in the COL2A1 gene on chromosome 12q13.11.

Identifier: DOID:0111348
Synonyms: EDMMD; multiple epiphyseal dysplasia, Beighton type; multiple epiphyseal dysplasia-myopia-deafness syndrome; multiple epiphyseal dysplasia with myopia and conductive deafness
Parent terms: is a autosomal dominant disease; is a myopia; is a multiple epiphyseal dysplasia; is a syndrome; is a Conductive Hearing Loss
Evidence codes: IEA electronic annotation

Associated genes (2):
- col2a1a (collagen, type II, alpha 1a): implicated via orthology, IEA based on COL2A1 (Hsa)
- col2a1b (collagen, type II, alpha 1b): implicated via orthology, IEA based on COL2A1 (Hsa)
